GO term: regulation of interleukin-2 production
Species: Rattus norvegicus
Database: Gene Ontology annotations
Description: Any process that modulates the frequency, rate, or extent of interleukin-2 production.
Identifier: GO:0032663
Synonyms: regulation of IL-2 production
Parent terms: is a regulation of cytokine production
Regulates: regulates interleukin-2 production
Child terms with annotated genes: negative regulation of interleukin-2 production (28); positive regulation of interleukin-2 production (39)
Aspect: biological process
Evidence codes: IEA electronic annotation; ISO sequence orthology

Genes annotated directly (2):
- Card9 (caspase recruitment domain family, member 9): acts upstream of or within, ISO
- Il17f (interleukin 17F): involved in, IEA; ISO

Further genes annotated to more specific terms (65):
- Abl1 (ABL proto-oncogene 1, non-receptor tyrosine kinase)
- Abl2 (ABL proto-oncogene 2, non-receptor tyrosine kinase)
- Anxa1 (annexin A1)
- Btnl2 (butyrophilin-like 2)
- Card11 (caspase recruitment domain family, member 11)
- Carmil2 (capping protein regulator and myosin 1 linker 2)
- Ccr2 (C-C motif chemokine receptor 2)
- Cd1d1 (CD1d1 molecule)
- Cd276 (Cd276 molecule)
- Cd28 (Cd28 molecule)
- Cd34 (CD34 molecule)
- Cd3e (CD3 epsilon subunit of T-cell receptor complex)
- Cd83 (CD83 molecule)
- Ceacam1 (CEA cell adhesion molecule 1)
- Clec7a (C-type lectin domain containing 7A)
- Defb25 (defensin beta 25)
- Fcer1g (Fc epsilon receptor Ig)
- Foxp3 (forkhead box P3)
- Gata3 (GATA binding protein 3)
- Gbp1 (guanylate binding protein 1)
- Glmn (glomulin, FKBP associated protein)
- Gpr174 (G protein-coupled receptor 174)
- Havcr2 (hepatitis A virus cellular receptor 2)
- Hdac7 (histone deacetylase 7)
- Homer2 (homer scaffold protein 2)
- Homer3 (homer scaffold protein 3)
- Il1a (interleukin 1 alpha)
- Il1b (interleukin 1 beta)
- Il20rb (interleukin 20 receptor subunit beta)
- Irf4 (interferon regulatory factor 4)
- Kat5 (lysine acetyltransferase 5)
- Lag3 (lymphocyte activating 3)
- Laptm5 (lysosomal protein transmembrane 5)
- Lilrb4 (leukocyte immunoglobulin like receptor B4)
- Malt1 (MALT1 paracaspase)
- Map3k7 (mitogen activated protein kinase kinase kinase 7)
- Mir181c (microRNA 181c)
- Nav3 (neuron navigator 3)
- Nod2 (nucleotide-binding oligomerization domain containing 2)
- Nr1h4 (nuclear receptor subfamily 1, group H, member 4)
- Pde4b (phosphodiesterase 4B)
- Pde4d (phosphodiesterase 4D)
- Plcg2 (phospholipase C, gamma 2)
- Pnp (purine nucleoside phosphorylase)
- Prkcq (protein kinase C, theta)
- Prkd2 (protein kinase D2)
- Prnp (prion protein)
- Ptprc (protein tyrosine phosphatase, receptor type, C)
- Ripk2 (receptor-interacting serine-threonine kinase 2)
- Runx1 (RUNX family transcription factor 1)
- Sash3 (SAM and SH3 domain containing 3)
- Sftpd (surfactant protein D)
- Sptbn1 (spectrin, beta, non-erythrocytic 1)
- Stat5a (signal transducer and activator of transcription 5A)
- Stat5b (signal transducer and activator of transcription 5B)
- Stoml2 (stomatin like 2)
- Tbx21 (T-box transcription factor 21)
- Tnfaip3 (TNF alpha induced protein 3)
- Tnfsf4 (TNF superfamily member 4)
- Traf2 (Tnf receptor-associated factor 2)
- Traf6 (TNF receptor associated factor 6)
- Vsig4 (V-set and immunoglobulin domain containing 4)
- Vtcn1 (V-set domain containing T cell activation inhibitor 1)
- Xcl1 (X-C motif chemokine ligand 1)
- Zfp36 (zinc finger protein 36)
